Organism: Mus musculus
Source: miEAA, miRBase Seed family mature

microRNAs (1):
mmu-miR-881-5p

microRNA set: AGAGAGA
